Organism: Mus musculus
Source: Enrichr library MGI Mammalian Phenotype Level 4 2024
Set type: genes associated with a phenotype
Resource: http://www.informatics.jax.org/

Genes (10):
- Arrdc3 (arrestin domain containing 3)
- Mfsd2a (MFSD2 lysolipid transporter A, lysophospholipid)
- Mogat2 (monoacylglycerol O-acyltransferase 2)
- Lep (leptin)
- Noct (nocturnin)
- Plin2 (perilipin 2)
- Cnpy2 (canopy FGF signaling regulator 2)
- Prkar2b (protein kinase, cAMP dependent regulatory, type II beta)
- Dnajc15 (DnaJ heat shock protein family (Hsp40) member C15)
- Tlr2 (toll-like receptor 2)

Set: Decreased Susceptibility To Hepatic Steatosis MP:0002310
